# Childhood-Onset Spasticity with Hyperglycinemia

Organism: Rattus norvegicus
Source: Rat Genome Database disease ontology annotations
Evidence codes: ISO sequence orthology

An autosomal recessive disorder characterized by 'variant' nonketotic hyperglycinemia and onset of slowly progressive spasticity that results in impaired gait in the first decade of life. (OMIM)

Genes annotated directly (1):
- Glrx5 (glutaredoxin 5): ISO from OMIM; ISO from ClinVar PMID:25741868

Identifier: DOID:9001337
Synonyms: SPAHGC; SPASTICITY-ATAXIA-GAIT ANOMALIES SYNDROME
Parent terms: is a hyperglycemia; is a Muscle Spasticity
